Organism: Mus musculus
Source: Alliance of Genome Resources curated wild-type expression
Aspect: anatomical structure

Genes expressed here (6):
- Adamts9 (ADAM metallopeptidase with thrombospondin type 1 motif 9): (TS23, RNA in situ) PMID:15939373
- Cyp26a1 (cytochrome P450, family 26, subfamily a, polypeptide 1): (TS20, RNA in situ) PMID:10354487
- Dgkz (diacylglycerol kinase zeta): (TS21, RNA in situ) PMID:9657393
- Dll4 (delta like canonical Notch ligand 4): (TS17, knock-in reporter) PMID:15923152
- Efnb2 (ephrin B2): (TS15, knock-in reporter) PMID:23406903
- Pecam1 (platelet/endothelial cell adhesion molecule 1): (TS15, immunohistochemistry) PMID:12879075

Further genes annotated to more specific terms (10):
- Acta2 (actin alpha 2, smooth muscle, aorta)
- Akr1c6 (aldo-keto reductase family 1, member C6)
- Ambp (alpha 1 microglobulin/bikunin precursor)
- Amer1 (APC membrane recruitment 1)
- Bmp4 (bone morphogenetic protein 4)
- Col4a5 (collagen, type IV, alpha 5)
- Gnas (GNAS complex locus)
- Kdr (kinase insert domain protein receptor)
- Pitx1 (paired-like homeodomain transcription factor 1)
- Synm (synemin, intermediate filament protein)

Structure: extraembryonic arterial system
Identifier: EMAPA:16371
Parent terms: part of extraembryonic vascular system
Child terms with annotated genes: umbilical artery extraembryonic part (12)
